GO term: homophilic cell-cell adhesion
Species: Drosophila melanogaster
Database: Gene Ontology annotations
Description: The attachment of an adhesion molecule in one cell to an identical molecule in an adjacent cell.
Identifier: GO:0007156
Parent terms: is a cell-cell adhesion
Aspect: biological process
Evidence codes: IBA biological aspect of ancestor; IC inferred by curator; IDA direct assay; IEA electronic annotation; IGI genetic interaction; IMP mutant phenotype; ISS sequence or structural similarity; TAS traceable author statement

Genes annotated directly (26):
- ed (echinoid): involved in, IDA PMID:14627723; IMP PMID:14627723
- Fas3 (Fasciclin 3): involved in, TAS PMID:10218152; IBA
- stan (starry night): involved in, IDA PMID:10490098; IEA
- sdk (sidekick): involved in, IDA PMID:29361567
- Fas2 (Fasciclin 2): involved in, IDA PMID:1913818; IBA
- kirre (kin of irre): involved in, IDA PMID:11684662; IMP PMID:15955848; IGI with sns PMID:19515699
- Fas1 (Fasciclin 1): involved in, IDA PMID:2335571; IBA
- Dscam2 (Down syndrome cell adhesion molecule 2): involved in, IDA PMID:17241278; IDA PMID:17554308; ISS; IBA
- Con (Connectin): involved in, TAS PMID:10218152; IDA PMID:1505024
- Cad74A (Cadherin 74A): involved in, IDA PMID:17113384; IEA
- Cals (Calsyntenin): involved in, IEA; IBA
- hbs (hibris): involved in, IGI with rst PMID:19515699
- bdl (borderless): involved in, IMP PMID:24174674; IBA
- sns (sticks and stones): involved in, IGI with kirre PMID:19515699
- kug (kugelei): involved in, TAS PMID:10908592; IEA
- rst (roughest): involved in, TAS PMID:12006672; TAS PMID:12547518; IGI with hbs PMID:19515699
- CadN (Cadherin-N): involved in, IDA PMID:17320070; IDA PMID:9247265; IEA
- caps (capricious): involved in, IDA PMID:16423695
- fw (furrowed): involved in, IDA PMID:23973164
- fz (frizzled): involved in, IMP PMID:10490098
- CadN2 (Cadherin-N2): involved in, TAS PMID:10908592; IEA
- klg (klingon): involved in, IDA PMID:9043060; IBA
- Lac (Lachesin): involved in, IDA PMID:14681183
- Dscam3 (Down syndrome cell adhesion molecule 3): involved in, IC PMID:17554308; IBA
- chp (chaoptin): involved in, IDA PMID:2189727
- shg (shotgun): involved in, IDA PMID:17113384; IDA PMID:7958432; IEA

Genes annotated directly: involved in, IEA (9):
Cad86C, Cad87A, Cad88C, Cad89D, Cad96Ca, Cad96Cb, Cad99C, ds, ft

Genes annotated directly: involved in, IBA (14):
CG13506, wrapper, tutl, CG43333, CG5758, ImpL2, Cont, CG34353, otk, otk2, Bsg, CG7166, Dscam4, CG15080

Complexes and other annotated entities (1):
- kirre cell adhesion complex: involved in, IDA PMID:11684662
